transient bullous dermolysis of the newborn
Homo sapiens, Rat Genome Database disease ontology annotations

An epidermolysis bullosa dystrophica characterized by generalized blistering at birth that usually regresses by 6 to 24 months of age that has material basis in heterozygous, compound heterozygous or homozygous mutation in COL7A1 on chromosome 3p21.31.

Identifier: DOID:0111345
Synonyms: DEB-BDN; DEB, bullous dermolysis of the newborn; dystrophic epidermolysis bullosa, dominant neonatal; dystrophic epidermolysis bullosa, neonatal; epidermolysis bullosa dystrophica, dominant neonatal form; epidermolysis bullosa dystrophica, neonatal form
Parent terms: is a autosomal recessive disease; is a epidermolysis bullosa dystrophica
Evidence codes: EXP inferred from experiment; IAGP association of genotype and phenotype

Genes annotated directly (1):
- COL7A1 (collagen type VII alpha 1 chain): EXP from CTD; IAGP from ClinVar; IAGP from OMIM; 18 more
